GALNTL6 (Homo sapiens): relations recorded in curated interaction databases

GALNTL6 interacts with PRC1 (BioGRID) [PMID 31586073]; RNF123 (BioGRID) [PMID 29676528].